# cell projection membrane

Organism: Homo sapiens
Source: miEAA, miRPathDB GO Cellular component mature

microRNAs (11):
- hsa-miR-124-3p
- hsa-miR-8084
- hsa-miR-155-5p
- hsa-miR-1287-5p
- hsa-miR-3191-3p
- hsa-miR-5194
- hsa-miR-2278
- hsa-miR-1914-3p
- hsa-miR-146a-5p
- hsa-miR-31-5p
- hsa-miR-6738-5p
